Compound: Sorafenib tosylate
Species: Homo sapiens
Database: DSigDB
Evidence: PubChem bioassay activity

Targets (30):
- ADAM10 (ADAM metallopeptidase domain 10)
- ADAM17 (ADAM metallopeptidase domain 17)
- AR (androgen receptor): Potency 8.4852 uM; Potency 9.4392 uM
- ATXN2 (ataxin 2): Potency 15.8489 uM
- CFTR (CF transmembrane conductance regulator)
- CHRM4 (cholinergic receptor muscarinic 4)
- CHRM5 (cholinergic receptor muscarinic 5)
- CYP19A1 (cytochrome P450 family 19 subfamily A member 1): Potency 11.8832 uM
- DRD3 (dopamine receptor D3)
- ESR1 (estrogen receptor 1): Potency 6.007 uM; Ratio Potency (uM) 6.24205 uM
- GMNN (geminin DNA replication inhibitor): Potency 16.3601 uM
- HCRTR1 (hypocretin receptor 1)
- IL1B (interleukin 1 beta)
- MC4R (melanocortin 4 receptor): IC50 4.48 uM
- MDM2 (MDM2 proto-oncogene)
- MDM4 (MDM4 regulator of p53)
- NCOA2 (nuclear receptor coactivator 2)
- NFE2L2 (NFE2 like bZIP transcription factor 2): Potency 25.929 uM
- NR2E3 (nuclear receptor subfamily 2 group E member 3)
- NR2F2 (nuclear receptor subfamily 2 group F member 2)
- NR5A1 (nuclear receptor subfamily 5 group A member 1)
- NR5A2 (nuclear receptor subfamily 5 group A member 2)
- NTSR1 (neurotensin receptor 1): EC50_Mean 14.6 uM
- PAX8 (paired box 8): AC50_uM 5.3 uM
- PPARG (peroxisome proliferator activated receptor gamma): Potency 10.5901 uM
- PRNP (prion protein (Kanno blood group))
- TAAR1 (trace amine associated receptor 1)
- TDP1 (tyrosyl-DNA phosphodiesterase 1): Potency 11.8856 uM; Potency 14.9631 uM; Potency 20.5962 uM; Potency 23.1093 uM
- TNFRSF10B (TNF receptor superfamily member 10b)
- UCHL5 (ubiquitin C-terminal hydrolase L5)
